Relations of Homo sapiens CNPY3 in curated interaction databases, through Pathway Commons

CNPY3 interacts with ABCD1 (BioGRID) [PMID 36966971]; ABHD12 (BioGRID) [PMID 33961781]; ACSL4 (BioGRID) [PMID 36966971]; ADPGK (BioGRID) [PMID 36966971]; ALG2 (BioGRID) [PMID 36966971]; AMIGO1 (BioGRID) [PMID 33961781]; ANKRD49 (BioGRID) [PMID 33961781]; ANPEP (BioGRID) [PMID 34709727]; ARFIP1 (BioGRID) [PMID 36966971]; ARSA (BioGRID) [PMID 33961781]; ARSB (BioGRID) [PMID 36966971]; ATG2B (BioGRID) [PMID 36966971]; ATG4B (BioGRID) [PMID 36966971]; ATN1 (IntAct) [PMID 32814053]; ATP6AP1 (BioGRID) [PMID 36966971]; ATP6V1F (BioGRID) [PMID 36966971]; ATP8A2 (BioGRID) [PMID 36966971]; ATXN2 (BioGRID) [PMID 36966971]; B3GALT4 (BioGRID) [PMID 33961781]; B3GNT3 (BioGRID) [PMID 33961781]; BOD1L1 (IntAct/BioGRID) [PMID 30021884]; BRICD5 (BioGRID) [PMID 33961781]; CALR3 (BioGRID) [PMID 34079125]; CALU (BioGRID) [PMID 34079125]; CAMK2G (BioGRID) [PMID 36966971].
CNPY3 interacts with CANX (BioGRID) [PMID 35271311]; CCDC85B (HPRD) [PMID 16189514]; CD74 (BioGRID) [PMID 36966971]; CDS2 (BioGRID) [PMID 36966971]; CERS5 (BioGRID) [PMID 36966971]; CHAD (IntAct/BioGRID) [PMID 26186194, 28514442]; CIT (BioGRID) [PMID 36966971]; CLASP1 (BioGRID) [PMID 36966971]; CLDN5 (IntAct/BioGRID) [PMID 32296183]; CLTB (BioGRID) [PMID 36966971]; COL12A1 (BioGRID) [PMID 33961781]; COL14A1 (IntAct/BioGRID) [PMID 26186194, 28514442, 33961781]; COL6A1 (BioGRID) [PMID 33961781]; COLGALT1 (BioGRID) [PMID 33961781]; COLGALT2 (IntAct/BioGRID) [PMID 26186194, 28514442, 33961781]; CREB3 (IntAct/BioGRID) [PMID 21516116]; CSDE1 (BioGRID) [PMID 36966971]; CSTF1 (BioGRID) [PMID 35831314]; CTSB (BioGRID) [PMID 34709727]; CTSS (BioGRID) [PMID 34709727]; CYP1B1 (BioGRID) [PMID 36966971]; DBNL (BioGRID) [PMID 36966971]; DCN (BioGRID) [PMID 33961781]; DEFA1 (IntAct/BioGRID) [PMID 28514442, 33961781]; DEFA1B (IntAct/BioGRID) [PMID 28514442, 33961781].
CNPY3 interacts with DENND4B (BioGRID) [PMID 36966971]; DENND4C (BioGRID) [PMID 36966971]; DERL1 (BioGRID) [PMID 36966971]; DHRS7 (BioGRID) [PMID 36966971]; DIAPH2 (BioGRID) [PMID 36966971]; DMWD (IntAct) [PMID 32814053]; DNAJC3 (BioGRID) [PMID 36966971]; DPY30 (BioGRID) [PMID 36966971]; ECEL1 (BioGRID) [PMID 33961781]; EGFR (BioGRID) [PMID 28065597]; ELOB (BioGRID) [PMID 31253590]; EPHA10 (IntAct/BioGRID) [PMID 35384245]; ERN1 (BioGRID) [PMID 36966971]; ESYT2 (BioGRID) [PMID 36966971]; FAM209A (IntAct/BioGRID) [PMID 32296183]; FKBP8 (BioGRID) [PMID 36966971]; GAA (BioGRID) [PMID 33961781]; GCNT2 (BioGRID) [PMID 33961781]; GOLIM4 (BioGRID) [PMID 36966971]; GOLM1 (IntAct/BioGRID) [PMID 32296183]; GP5 (BioGRID) [PMID 33961781]; GRN (IntAct) [PMID 32814053]; HCK (BioGRID) [PMID 36966971]; HDAC3 (BioGRID) [PMID 36966971]; HLA-B (BioGRID) [PMID 36966971].
CNPY3 interacts with HLA-E (BioGRID) [PMID 36966971]; HLA-G (BioGRID) [PMID 36966971]; HRC (BioGRID) [PMID 36966971]; HYAL3 (BioGRID) [PMID 36966971]; IDS (BioGRID) [PMID 33961781]; IGF1R (IntAct/BioGRID) [PMID 35384245]; IGFALS (BioGRID) [PMID 33961781]; IGFBP7 (BioGRID) [PMID 36966971]; ISLR (IntAct/BioGRID) [PMID 26186194, 28514442, 33961781]; ITM2C (BioGRID) [PMID 36966971]; ITPR1 (BioGRID) [PMID 36966971]; ITPR2 (BioGRID) [PMID 36966971]; KCNJ6 (IntAct/BioGRID) [PMID 32296183]; KLK6 (IntAct) [PMID 32814053]; KRAS (BioGRID) [PMID 36966971]; LDOC1 (HPRD) [PMID 16189514]; LGR5 (BioGRID) [PMID 33961781]; LINGO1 (BioGRID) [PMID 33961781]; LINGO2 (IntAct/BioGRID) [PMID 28514442, 33961781]; LMAN1 (BioGRID) [PMID 36966971]; LRG1 (BioGRID) [PMID 33961781]; LRIG1 (IntAct/BioGRID) [PMID 28514442, 33961781]; LRIG2 (BioGRID) [PMID 33961781]; LRRC1 (IntAct/BioGRID) [PMID 26186194, 28514442, 33961781]; LRRC17 (BioGRID) [PMID 33961781].
CNPY3 interacts with LRRC32 (BioGRID) [PMID 33961781]; LRRC40 (IntAct/BioGRID) [PMID 26186194, 28514442, 33961781]; LRRC4C (IntAct/BioGRID) [PMID 28514442, 33961781]; LRRC59 (BioGRID) [PMID 34079125]; LRRTM1 (IntAct/BioGRID) [PMID 28514442, 33961781]; LRRTM2 (IntAct/BioGRID) [PMID 26186194, 28514442, 33961781]; LRRTM3 (BioGRID) [PMID 33961781]; LRRTM4 (BioGRID) [PMID 33961781]; LY86 (BioGRID) [PMID 33961781]; LYPLA1 (BioGRID) [PMID 36966971]; M6PR (BioGRID) [PMID 36966971]; MAN2A1 (BioGRID) [PMID 36966971]; MANF (BioGRID) [PMID 36966971]; MIA3 (BioGRID) [PMID 36966971]; MMUT (BioGRID) [PMID 35831314]; NBEAL2 (BioGRID) [PMID 36966971]; NENF (BioGRID) [PMID 36966971]; NRROS (IntAct/BioGRID) [PMID 28514442, 33961781, 36966971]; NTRK3 (IntAct/BioGRID) [PMID 35384245]; NUMA1 (BioGRID) [PMID 36966971]; NUP50 (BioGRID) [PMID 35831314]; NYX (IntAct/BioGRID) [PMID 26186194, 28514442, 33961781]; OGN (IntAct/BioGRID) [PMID 26186194, 28514442, 33961781]; ORMDL2 (BioGRID) [PMID 36966971]; PDCD10 (BioGRID) [PMID 36966971].
CNPY3 interacts with PDCD6 (BioGRID) [PMID 36966971]; PDIA3 (BioGRID) [PMID 36966971]; PDIA4 (BioGRID) [PMID 34079125]; PIGO (BioGRID) [PMID 36966971]; PKDREJ (IntAct/BioGRID) [PMID 30021884]; PLA1A (BioGRID) [PMID 33961781]; PLD3 (BioGRID) [PMID 35007762]; PLEC (IntAct) [PMID 30021884]; PML (BioGRID) [PMID 36966971]; POFUT2 (BioGRID) [PMID 36966971]; POMP (BioGRID) [PMID 36966971]; PXDN (IntAct/BioGRID) [PMID 26186194, 28514442, 33961781]; RAB1B (BioGRID) [PMID 36966971]; RAB29 (BioGRID) [PMID 36966971]; RAB2B (BioGRID) [PMID 36966971]; RAB32 (BioGRID) [PMID 36966971]; RAB8B (BioGRID) [PMID 36966971]; RAC1 (BioGRID) [PMID 36966971]; RAP1GDS1 (BioGRID) [PMID 36966971]; RASSF2 (BioGRID) [PMID 36966971]; RDH14 (BioGRID) [PMID 36966971]; RGS19 (BioGRID) [PMID 36966971]; RNASEH2B (BioGRID) [PMID 35831314]; RNF11 (IntAct) [PMID 32814053]; RPS27A (BioGRID) [PMID 36966971].
CNPY3 interacts with RXFP1 (BioGRID) [PMID 33961781]; SCRIB (IntAct/BioGRID) [PMID 26186194, 28514442, 33961781]; SDF2 (BioGRID) [PMID 36966971]; SEC11C (BioGRID) [PMID 36966971]; SEC16A (BioGRID) [PMID 36966971]; SEC61B (BioGRID) [PMID 34079125]; SEL1L (BioGRID) [PMID 36966971]; SELENOF (BioGRID) [PMID 36966971]; SELENON (BioGRID) [PMID 26186194, 33961781]; SELENOT (IntAct/BioGRID) [PMID 26186194, 28514442, 33961781]; SIL1 (BioGRID) [PMID 36966971]; SLC35E1 (BioGRID) [PMID 36966971]; SLC38A10 (BioGRID) [PMID 36966971]; SLC7A11 (BioGRID) [PMID 36966971]; SLITRK3 (BioGRID) [PMID 33961781]; SLITRK4 (IntAct/BioGRID) [PMID 28514442, 33961781]; SLITRK6 (BioGRID) [PMID 33961781]; SLURP1 (BioGRID) [PMID 33961781]; SPRED1 (IntAct) [PMID 32814053]; SPRR3 (BioGRID) [PMID 36966971]; SPSB2 (BioGRID) [PMID 33961781]; ST8SIA5 (BioGRID) [PMID 33961781]; STIM1 (BioGRID) [PMID 36966971]; STX17 (BioGRID) [PMID 36966971]; STX18 (BioGRID) [PMID 36966971].
CNPY3 interacts with SYNE3 (BioGRID) [PMID 34079125]; TARS2 (BioGRID) [PMID 35831314]; TCTN1 (IntAct/BioGRID) [PMID 26638075]; TGOLN2 (BioGRID) [PMID 35696571]; TLR1 (IntAct/BioGRID) [PMID 28514442, 33961781]; TLR10 (BioGRID) [PMID 33961781]; TLR5 (IntAct/BioGRID) [PMID 28514442, 33961781]; TLR8 (BioGRID) [PMID 33961781]; TLR9 (BioGRID) [PMID 33961781]; TMEM106B (BioGRID) [PMID 33545068]; TMEM59 (BioGRID) [PMID 36966971]; TOR2A (BioGRID) [PMID 36966971]; TP53RK (BioGRID) [PMID 35831314]; TRAPPC11 (BioGRID) [PMID 36966971]; TRAPPC3 (BioGRID) [PMID 36966971]; TRAPPC5 (BioGRID) [PMID 36966971]; TRIM25 (BioGRID) [PMID 29117863]; TRIM67 (BioGRID) [PMID 36215168]; UFM1 (BioGRID) [PMID 36966971]; UGGT2 (BioGRID) [PMID 36966971]; UGT1A7 (BioGRID) [PMID 33961781]; UGT2B17 (BioGRID) [PMID 36966971]; VASN (IntAct/BioGRID) [PMID 28514442, 33961781]; VCPIP1 (BioGRID) [PMID 36966971]; VMP1 (BioGRID) [PMID 36966971].
CNPY3 interacts with VPS13A (BioGRID) [PMID 36966971]; VTN (BioGRID) [PMID 36966971]; WFS1 (IntAct) [PMID 32814053]; XPOT (IntAct/BioGRID) [PMID 30021884]; ZRANB1 (BioGRID) [PMID 35944360].